Organism: Drosophila melanogaster
Source: singleCellBase
Tissue: Brain

Markers, PMID 31746739 (2):
- CG6126 (uncharacterized protein)
- Indy (I'm not dead yet)

Cell type: Surface glia cells, Brain
Papers: Single cell transcriptome atlas of the Drosophila larval brain
